Organism: Homo sapiens
Source: Gene Ontology annotations
Aspect: biological process
Evidence codes: IEA electronic annotation; IMP mutant phenotype; ISS sequence or structural similarity; TAS traceable author statement

Genes annotated directly (7):
- PDLIM1 (PDZ and LIM domain 1): involved in, ISS; IEA
- DLG5 (discs large MAGUK scaffold protein 5): involved in, IMP PMID:28169360
- DST (dystonin): involved in, IMP PMID:19403692
- GSK3B (glycogen synthase kinase 3 beta): involved in, TAS (occurs in neuron) PMID:18268107; ISS (occurs in hippocampal neuron)
- NCKAP1L (NCK associated protein 1 like): involved in, IMP PMID:16417406
- ATN1 (atrophin 1): involved in, IEA
- SLC9A1 (solute carrier family 9 member A1): involved in, TAS PMID:17565280

Further genes annotated to more specific terms (5):
WDR1 CRB2 PDCD6IP NHERF1 ANK1

GO term: maintenance of cell polarity
The maintenance of established anisotropic intracellular organization or cell growth patterns.
Identifier: GO:0030011
Parent terms: is a establishment or maintenance of cell polarity
Child terms with annotated genes: maintenance of apical/basal cell polarity (5)
